autosomal recessive nonsyndromic deafness 66
Rattus norvegicus, Alliance of Genome Resources disease annotations

An autosomal recessive nonsyndromic deafness that has material basis in mutation in the DCDC2 gene on chromosome 6p22.

Identifier: DOID:0110517
Synonyms: autosomal recessive deafness 66; AUTOSOMAL RECESSIVE NONSYNDROMIC HEARING LOSS 66; DFNB66
Parent terms: is a autosomal recessive nonsyndromic deafness
Evidence codes: IEA electronic annotation

Associated genes (1):
- Dcdc2a (doublecortin domain containing 2a): implicated via orthology, IEA based on DCDC2 (Hsa)
